Organism: Nakaseomyces glabratus CBS 138
Source: Gene Ontology annotations
Aspect: biological process
Evidence codes: IEA electronic annotation

Genes annotated directly (1):
- CAGL0G02717g: acts upstream of or within, IEA

Further genes annotated to more specific terms (12):
- SKT5 (Skt5p)
- FKS1 (1,3-beta-D-glucan synthase)
- GDB1 (bifunctional 4-alpha-glucanotransferase/amylo-alpha-1,6-glucosidase)
- GAS2 (1,3-beta-glucanosyltransferase)
- MNN10 (alpha-1,6-mannosyltransferase)
- GAS5 (1,3-beta-glucanosyltransferase)
- CAGL0H10120g
- CAGL0I00484g
- KNH1 (Knh1p)
- KRE9 (Kre9p)
- KRE5 (Kre5p)
- FKS3 (putative 1,3-beta-D-glucan synthase)

GO term: polysaccharide metabolic process
The chemical reactions and pathways involving a polysaccharide, a polymer of many (typically more than 10) monosaccharide residues linked glycosidically.
Identifier: GO:0005976
Synonyms: polysaccharide metabolism
Parent terms: is a carbohydrate metabolic process; is a macromolecule metabolic process
Child terms with annotated genes: polysaccharide biosynthetic process (10); cell wall polysaccharide metabolic process (8); glucan metabolic process (11)
